# REACTOME_FORMATION_OF_THE_POLYBROMO_BAF_PBAF_COMPLEX

Organism: Mus musculus
Source: MSigDB 2026.2.Mm, Reactome pathways

Formation of the polybromo-BAF (pBAF) complex

Members (15):
- Actg1 (actin, gamma, cytoplasmic 1)
- Actl6a (actin-like 6A)
- Bcl7a (B cell CLL/lymphoma 7A)
- Bcl7b (B cell CLL/lymphoma 7B)
- Bcl7c (B cell CLL/lymphoma 7C)
- Brd7 (bromodomain containing 7)
- Pbrm1 (polybromo 1)
- Smarca4 (SWI/SNF related, matrix associated, actin dependent regulator of chromatin, subfamily a, member 4)
- Smarcb1 (SWI/SNF related BAF chromatin remodeling complex subunit B1)
- Smarcc1 (SWI/SNF related BAF chromatin remodeling complex subunit C1)
- Smarcc2 (SWI/SNF related BAF chromatin remodeling complex subunit C2)
- Smarcd1 (SWI/SNF related BAF chromatin remodeling complex subunit D1)
- Smarcd2 (SWI/SNF related BAF chromatin remodeling complex subunit D2)
- Smarcd3 (SWI/SNF related BAF chromatin remodeling complex subunit D3)
- Smarce1 (SWI/SNF related BAF chromatin remodeling complex subunit E1)

Exact source: R-MMU-9933939
